Organism: Homo sapiens
Source: Probes & Drugs

Targets (12):
- CASP3 (caspase 3): biochemical pActivity 4.51
- DYRK1A (dual specificity tyrosine phosphorylation regulated kinase 1A): biochemical pActivity 5.56
- FBXO3 (F-box protein 3): biochemical pActivity 5.28
- HPGD (15-hydroxyprostaglandin dehydrogenase): biochemical pActivity 4.55
- KDM4E (lysine demethylase 4E): biochemical pActivity 4.45
- KMT2A (lysine methyltransferase 2A): biochemical pActivity 4.65
- MAPT (microtubule associated protein tau): biochemical pActivity 5.0
- MEN1 (menin 1): biochemical pActivity 4.65
- RORC (RAR related orphan receptor C): biochemical pActivity 5.08
- SENP6 (SUMO specific peptidase 6): biochemical pActivity 4.59
- SENP7 (SUMO specific peptidase 7): biochemical pActivity 4.82
- SENP8 (SUMO peptidase family member, NEDD8 specific): biochemical pActivity 4.45

Compound: PD230311
